GO term: JUN phosphorylation
Species: Xenopus laevis
Database: Gene Ontology annotations
Description: The process of introducing a phosphate group into a JUN protein.
Identifier: GO:0007258
Parent terms: is a protein phosphorylation; part of JNK cascade
Aspect: biological process
Evidence codes: IMP mutant phenotype

Genes annotated directly (2):
- fzd7.L (frizzled class receptor 7 L homeolog): acts upstream of or within, IMP PMID:16026968
- ccdc88c.L (coiled-coil domain containing 88C L homeolog): acts upstream of or within, IMP PMID:16026968
